Organism: Homo sapiens
Source: Gene Ontology annotations
Aspect: biological process
Evidence codes: IBA biological aspect of ancestor; IDA direct assay; IEA electronic annotation; IMP mutant phenotype; ISS sequence or structural similarity

Genes annotated directly (3):
- AASDHPPT (aminoadipate-semialdehyde dehydrogenase-phosphopantetheinyl transferase): acts upstream of positive effect, IMP PMID:19933275; IMP PMID:21238436
- ALDH1L2 (aldehyde dehydrogenase 1 family member L2): involved in, IDA PMID:21238436; IEA; IBA
- ALDH1L1 (aldehyde dehydrogenase 1 family member L1): involved in, IDA PMID:19933275; IEA; ISS; IBA

GO term: 10-formyltetrahydrofolate catabolic process
The chemical reactions and pathways resulting in the breakdown of 10-formyltetrahydrofolate, the formylated derivative of tetrahydrofolate.
Identifier: GO:0009258
Synonyms: 10-formyl-THF catabolic process; 10-formyl-THF catabolism; 10-formyltetrahydrofolate breakdown; 10-formyltetrahydrofolate catabolism; 10-formyltetrahydrofolate degradation
Parent terms: is a 10-formyltetrahydrofolate metabolic process; is a folic acid-containing compound catabolic process; is a dicarboxylic acid catabolic process
